# granular corneal dystrophy 1

Organism: Xenopus tropicalis
Source: Alliance of Genome Resources disease annotations
Evidence codes: IEA electronic annotation

A granular corneal dystrophy that is characterized by recurrent erosions and gray crumb-like opacification located in the cornea, proteinaceous rock candy-like deposits in the anterior stroma and subepithelium, and progressive vision loss later in life as deposits move into the central vision, and has material basis in autosomal dominant inheritance of heterozygous mutation of transforming growth factor beta-induced gene located in chromosome 5q31.1, which encodes keratoepithelin. Abnormalities lead to increased protein deposition and disruption of the corneal surface.

Associated genes (1):
- tgfbi (transforming growth factor beta induced): implicated via orthology, IEA based on TGFBI (Hsa)

Identifier: DOID:0080530
Synonyms: CDGG1; corneal dystrophy granular type; Corneal dystrophy punctate or nodular; GCD1; Granular Corneal Dystrophy, Type I; Groenouw type I corneal dystrophy
Parent terms: is a granular corneal dystrophy
